# galactosemia

Organism: Homo sapiens
Source: GenCC gene-disease validity submissions

Genes (1):
- GALT (galactose-1-phosphate uridylyltransferase): definitive (autosomal recessive, Myriad Women's Health)

Identifier: MONDO:0018116
